Gene set: Chediak-Higashi Syndrome
Species: Homo sapiens
Database: Enrichr library DisGeNET
Set type: genes associated with a disease
Resource: https://www.disgenet.org

Genes (20):
AP3B1, CTLA4, HPS1, IL6, LAMP1, LYST, NBEAL1, OCA2, PIK3R4, PRF1, SULT1E1, SYTL3, TFF1, TLR1, TLR2, TLR4, TYR, TYRP1, VPS13B, VPS39
